Disease: Usher syndrome type 1F
Species: Xenopus laevis
Database: Alliance of Genome Resources disease annotations
Description: An Usher syndrome type 1 that has material basis in caused by homozygous or compound heterozygous mutation in the PCDH15 gene on chromosome 10q.
Identifier: DOID:0110832
Synonyms: USH1F; Usher syndrome type IF
Parent terms: is a Usher syndrome type 1
Evidence codes: IEA electronic annotation

Associated genes (2):
- pcdh15.L (protocadherin-related 15 L homeolog): implicated via orthology, IEA based on PCDH15 (Hsa)
- pcdh15.S (protocadherin-related 15 S homeolog): implicated via orthology, IEA based on PCDH15 (Hsa)
